# CHEMBL375096

Organism: Homo sapiens
Source: DSigDB
Evidence: Therapeutic Target Database

Inhibitor (4):
- AVPR1A (arginine vasopressin receptor 1A)
- AVPR2 (arginine vasopressin receptor 2)
- AVPR1B (arginine vasopressin receptor 1B)
- OXTR (oxytocin receptor)
